microRNA set: response to interferon-gamma
Species: Homo sapiens
Database: miEAA, miRPathDB GO Biological process mature

microRNAs (3):
hsa-miR-146a-5p, hsa-miR-155-5p, hsa-miR-17-3p
